Organism: Caenorhabditis elegans
Source: WormBase phenotype annotations
Further genes annotated only to more specific terms: 3619

Genes whose perturbation gives this phenotype (42):
- abi-1 (SH3 domain-containing protein): (RNAi) WBPaper00032282
- abtm-1 (ABC transmembrane type-1 domain-containing protein;Iron-sulfur clusters transporter ABCB7, mitochondrial): (RNAi) WBPaper00038292
- acs-1 (Medium-chain acyl-CoA ligase ACSF2, mitochondrial): (RNAi) WBPaper00040893
- aph-1 (Gamma-secretase subunit aph-1): (allele) WBPaper00040544
- arx-2 (Actin-related protein 2): (RNAi) WBPaper00032282
- arx-6 (putative actin-related protein 2/3 complex subunit 4): (RNAi) WBPaper00032282
- arx-7 (Actin-related protein 2/3 complex subunit 5): (RNAi) WBPaper00032282
- ccf-1 (CCR4-NOT transcription complex subunit 7): (RNAi) WBPaper00026675
- ced-9 (Apoptosis regulator ced-9): (allele) WB:WBVar00090306
- ceh-13 (Homeobox protein ceh-13): (allele) WBPaper00003508
- ceh-60 (Homeobox protein ceh-60): (allele) WBPaper00065275
- cki-1 (Cyclin-dependent kinase inhibitor 1): (RNAi) WBPaper00006027
- dnj-24 (J domain-containing protein): (RNAi) WBPaper00040923
- emb-24: (allele) WB:WBVar00145376
- emb-5 (Suppressor of Ty 6 homolog): (allele) WB:WBVar00087768
- emb-9 (Collagen alpha-1(IV) chain): (allele) WB:WBVar00087775
- epi-1 (Laminin-like protein epi-1): (RNAi) WBPaper00006014
- evl-20 (ADP-ribosylation factor-like protein 2): (RNAi) WBPaper00005256
- frk-1 (Fer-related kinase 1): (RNAi) WBPaper00026609
- gex-2 (Cytoplasmic FMR1-interacting protein homolog): (RNAi) WBPaper00032282
- hat-1 (Histone acetyltransferase type B catalytic subunit): (RNAi) WBPaper00040923
- inx-3 (Innexin-3): (RNAi) WBPaper00005835
- kal-1 (WAP-type 'four-disulfide core): (allele) WB:WBVar00145442
- lam-3 (Laminin subunit alpha lam-3): (RNAi) WBPaper00006014
- let-502 (Rho-associated protein kinase let-502): (RNAi) WBPaper00004448
- mex-3 (Growth-regulating factor;K Homology domain-containing protein): (RNAi) WBPaper00005160
- mex-6 (Zinc finger protein mex-6): (RNAi) WBPaper00005160
- par-5 (14-3-3 domain-containing protein;14-3-3-like protein 1): (RNAi) WBPaper00005079
- sec-10 (Exocyst complex component 5): (allele) WBPaper00045906
- skn-1 (BZIP domain-containing protein;Protein skinhead-1): (RNAi) WBPaper00028492
- spe-11 (Spermatocyte protein spe-11): (allele) WB:WBVar00087778
- spl-1 (Sphingosine-1-phosphate lyase): (RNAi) WBPaper00005941
- spn-4 (RRM domain-containing protein): (RNAi) WBPaper00005160
- sqt-3 (Collagen triple helix repeat protein;Cuticle collagen 1): (allele) WBPaper00000927
- src-1 (Tyrosine protein-kinase src-1): (allele) WBPaper00005375
- top-1 (DNA topoisomerase 1): (RNAi) WBPaper00004689
- vrp-1 (Vitellogenin Regulating Protein): (allele) WBPaper00065275
- wago-4 (Argonaute protein wago-4): (allele) WBPaper00054570
- xbp-1 (X-box-binding protein 1): (allele) WBPaper00041512
- Y92H12A.8 (ncRNA): (allele) WBPaper00005375
- Y92H12A.t1 (tRNA-Arg): (allele) WBPaper00005375
- zyg-11 (Early embryogenesis protein zyg-11): (allele) WB:WBVar00089013

Phenotype: embryonic development variant
Variations in the progression of an embryo over time, from zygote formation to hatching compared to control.
Identifier: WBPhenotype:0000749
Parent terms: is a organism development variant
Child terms with annotated genes: embryonic polarity variant (27); slow embryonic development (100); gastrulation variant (53); hatching variant (87); embryonic lethal (3556); embryonic terminal arrest variable emb (20); nuclear rotation variant (1); zygotic development variant (8); embryo disorganized (5); endoderm absent (19); embryonic cell organization biogenesis variant (426); embryonic arrest (384); late paralysis arrested elongation two fold (4); body elongation variant (56); body elongation retracted (12); ventral enclosure variant (74); embryonic rupture (8); embryonic cell fate specification variant (22)
